acetylcholine secretion
Homo sapiens, Gene Ontology annotations

The regulated release of acetylcholine by a cell.

Identifier: GO:0061526
Parent terms: is a acetylcholine transport; is a signal release
Aspect: biological process
Evidence codes: IMP mutant phenotype

Genes annotated directly (1):
- SLC44A4 (solute carrier family 44 member 4): involved in, IMP PMID:23651124; IMP PMID:28013291
